# 3'-5'-exoribonuclease activity (GO:0000175)

Organism: Saccharomyces cerevisiae
Source: YeastEnrichr library GO Molecular Function 2018
Set type: genes annotated to a Gene Ontology molecular function

Genes (13):
CCR4, DIS3, DSS1, NGL3, PAN2, PAN3, POP2, REX2, REX3, RNH70, RRP6, SSD1, USB1
